Organism: Mus musculus
Source: CellMarker 2.0
Tissue: Limb bud
Condition: normal

Marker genes (1):
- Hoxd13 (homeobox D13): experiment (PMID 35027568)

Cell type: Proximal limb bud cell, Limb bud
Papers: Modeling uniquely human gene regulatory function via targeted humanization of the mouse genome. Nature communications 2022 (PMID 35027568)
